Organism: Homo sapiens
Source: miEAA, miRTarBase mature

microRNAs (20):
- hsa-miR-1343-3p
- hsa-miR-208a-5p
- hsa-miR-208b-5p
- hsa-miR-214-3p
- hsa-miR-218-2-3p
- hsa-miR-218-5p
- hsa-miR-24-3p
- hsa-miR-3074-5p
- hsa-miR-3619-5p
- hsa-miR-3690
- hsa-miR-4254
- hsa-miR-4291
- hsa-miR-4511
- hsa-miR-6077
- hsa-miR-646
- hsa-miR-6783-3p
- hsa-miR-7-5p
- hsa-miR-7152-5p
- hsa-miR-761
- hsa-miR-922

microRNA set: SLIT3
